Relations of Homo sapiens CORO6 in curated interaction databases, through Pathway Commons

CORO6 interacts with ABRA (BioGRID) [PMID 33961781]; ANLN (BioGRID) [PMID 31586073]; ARMC12 (BioGRID) [PMID 30026490]; BBLN (IntAct/BioGRID) [PMID 28514442]; BDNF (IntAct) [PMID 32814053]; BLOC1S6 (IntAct/BioGRID) [PMID 25416956]; BTF3 (BioGRID) [PMID 33644029, 33961781]; C8orf44 (BioGRID) [PMID 33961781]; CHMP4B (BioGRID) [PMID 31586073]; CORO1A (IntAct/BioGRID) [PMID 26186194, 28514442, 33961781]; CORO1B (IntAct/BioGRID) [PMID 28514442, 33961781]; CORO1C (IntAct/BioGRID) [PMID 28514442, 33961781]; CRK (IntAct/BioGRID) [PMID 25814554]; CRYAB (IntAct) [PMID 32814053]; DCAF10 (BioGRID) [PMID 33961781]; ECT2 (BioGRID) [PMID 31586073]; FXR1 (IntAct/BioGRID) [PMID 21653829]; GABPA (BioGRID) [PMID 33961781]; HSP90AA1 (IntAct) [PMID 32814053]; IFT81 (IntAct/BioGRID) [PMID 28514442]; KAT14 (IntAct/BioGRID) [PMID 28514442, 33961781]; KLHL10 (BioGRID) [PMID 33961781]; LPAR2 (BioGRID) [PMID 33961781]; MAGEE1 (BioGRID) [PMID 33961781]; MRPS6 (BioGRID) [PMID 33961781].
CORO6 interacts with NBR1 (IntAct/BioGRID) [PMID 28514442, 33961781]; PCGF6 (IntAct/BioGRID) [PMID 28514442, 33961781]; PILRA (BioGRID) [PMID 33961781]; POC1A (IntAct/BioGRID) [PMID 28514442, 33961781]; POLG2 (BioGRID) [PMID 33961781]; PPP1R12A (BioGRID) [PMID 33961781]; PPP1R12C (BioGRID) [PMID 33961781]; RAB24 (BioGRID) [PMID 33961781]; TACC3 (IntAct/BioGRID) [PMID 28514442, 33961781]; TIGD5 (IntAct/BioGRID) [PMID 28514442, 33961781]; TNIP1 (IntAct/BioGRID) [PMID 28514442, 33961781]; TRIOBP (IntAct/BioGRID) [PMID 28514442, 33961781]; UACA (IntAct/BioGRID) [PMID 28514442, 33961781]; ZNF318 (IntAct/BioGRID) [PMID 28514442].